# GO0001739 sex chromatin

Organism: Mus musculus
Source: miEAA, miRWalk GO mature

microRNAs (3):
mmu-miR-200b-3p mmu-miR-425-5p mmu-miR-9-5p
